chloride transport (GO:0006821)
Drosophila melanogaster, FlyEnrichr library GO Biological Process 2018

Set type: genes annotated to a Gene Ontology biological process

Genes (29):
- pHCl-2 (pH-sensitive chloride channel 2)
- tty (tweety)
- subdued (subdued)
- kcc (kazachoc)
- Best4 (Bestrophin 4)
- NKCC (sodium potassium chloride cotransporter)
- Best3 (Bestrophin 3)
- CG6927 (uncharacterized protein)
- SecCl (Secretory chloride channel)
- pHCl-1 (pH-sensitive chloride channel 1)
- HisCl1 (Histamine-gated chloride channel subunit 1)
- Clic (Chloride intracellular channel)
- ClC-c (Chloride channel-c)
- wwk (white walker)
- CG10353 (uncharacterized protein)
- Ncc69 (sodium chloride cotransporter 69)
- CG3638 (uncharacterized protein)
- Ndae1 (Na[+]-driven anion exchanger 1)
- CG12773 (uncharacterized protein)
- CG10413 (uncharacterized protein)
- alka (alkaliphile)
- ort (ora transientless)
- GluClalpha (Glutamate-gated chloride channel subunit alpha)
- Prestin (prestin)
- ClC-a (Chloride channel-a)
- CG6938 (uncharacterized protein)
- Best1 (Bestrophin 1)
- ClC-b (Chloride channel-b)
- Best2 (Bestrophin 2)
